Organism: Homo sapiens
Source: Harmonizome dataset HMDB Metabolites of Enzymes
Set type: metabolite
Association: protein-metabolite associations by manual literature curation
Measurement: association by literature curation

Genes (77):
PEMT, PLD1, PLA2G4D, PLA2G2A, ATP10A, PLSCR4, PCTP, PLCD3, PLA2G2C, PEBP1, PCYT1B, SCGB1A1, ABCB4, PITPNM2, LPCAT2, PLSCR5, SGMS1, ATP8B2, LYPLA1, PLA2G4F, ATP11C, LPCAT3, PLA2G12B, PITPNM1, APOA5,
PLA2G15, LCAT, CHPT1, ATP10D, CLC, ATP8A2, PLA2G6, PCYT1A, PLA2G12A, ATP11A, PLA2G4E, PLTP, PLSCR2, PLSCR3, CEPT1, PLA2G1B, PLD4, LYPLA2, ATP8B1, PLA2G10, PITPNB, LPCAT1, LRAT, PLD6, PTDSS1,
PLA2G3, ATP9A, PLB1, PLA2G4B, PNPLA6, PLD2, CHKA, BDH1, PLA2G5, PLD3, PLA2G2F, ATP8B4, PLA2G2E, ATP11B, PITPNM3, PITPNA, PLSCR1, ARFGAP1, ATP8A1, PEBP4, PLA2G2D, ATP10B, ATP8B3, PLA2G4A, SGMS2,
PLA2G4C, MOGAT2

Gene list: PC(18:3(9Z,12Z,15Z)/18:3(9Z,12Z,15Z))
Link: http://www.hmdb.ca/metabolites/HMDB08206
